# GABRR3 IDG ionchannel ARCHS4 coexpression

Organism: Homo sapiens
Source: Enrichr library ARCHS4 IDG Coexp
Set type: genes whose expression correlates most with the named gene across public RNA-seq samples
Resource: http://amp.pharm.mssm.edu/archs4

Genes (299):
AC008072.1 AC010091.1 ACCSL ACOT11 ACTL8 ADAD1 ADAM32 ADAMTSL3 ADCK5 AKR1B15 AL023806.1 ALPK1 ANKRD30BP2 ANKRD36BP2 ANKRD6 AP002962.1 ARB2BP ASB3 ASPA ASTL ASTN2 ATP10B ATXN3 AURKA B3GNT2
B4GALNT2 BCL2L10 BMP15 BMP6 BMS1P17 BOD1 BP-2171C21.2 BRCA2 BTG4 C11orf40 C12orf60 CAPS2 CASP10 CCDC122 CCDC125 CCDC144A CCDC148 CCDC169 CCDC27 CCDC30 CCNB3 CFAP58 CFAP69 CFAP92 CLIC3
CLK3P2 CLN5 CMSS1 CNBD1 COL5A3 CROCCP3 CRYBG1 CYB5R4 CYB5R5 CYP2D8P CYP46A1 DCAF1 DCDC2 DDHD1 DELEC1 DEPDC7 DLGAP5 DMRTB1 DNM1P34 DNMT1 DPPA3 DPPA3P2 DPPA5 DRD5 DRD5P2
DUX4L18 DYNAP EBLN1 EFCAB12 EFCAB3 EFCAB6 EIF4E1B EPPIN ERVW-1 ESCO2 EZHIP FAM13A FAM220A FAM228A FAM228B FAM241A FAM47E FBXO15 FBXW12 FCRL5 FOXD4L5 FRK FSIP2 GADL1 GALR1
GDF9 GEMIN5 GH1 GNA14 GPR39 GRAMD4P7 GTF2A1L GYG2P1 H1-1 H1-8 HAP1 HNRNPA1P54 HNRNPA1P8 HSF2BP HTN1 HTRA4 IGFL4 INO80C INTU IPO8 IQUB KCNE4 KCNV1 KDM1B KHDC3L
KIAA2012 KPNA7 KRT8P46 KYNU L2HGDH LDHAL6A LINC02898 MCF2L2 MICAL2 MIPOL1 MKRN6P MOS MS4A18 MTMR3 MTRFR MYLK3 MYORG NAA11 NANOS1 NCAPD2P1 NFX1 NLRP11 NLRP13 NLRP2 NLRP4
NLRP5 NLRP8 NLRP9 NOL8P1 NOPCHAP1 NPM2 NXNL2 ODF2L OLA1P3 OOEP OOSP1 OOSP2 OPHN1 OR11A1 OR8G5 OTX2 PABPN1L PADI6 PAIP1 PAXIP1 PCDHA4 PCP4L1 PCSK5 PDE6C PDE8B
PIWIL3 PKD1L3 PLA2G12AP1 PNLDC1 POTEC PRDM7 PROSER1 PTTG1 PYY2 RBM46 REC114 REXO1L1P ROCK1P1 RP1-253B10.1 RP11-1099M24.7 RP11-153M7.3 RP11-30P6.1 RP11-368M16.6 RP11-402P6.13 RP11-420K14.1 RP11-429A20.2 RP11-453N18.1 RP11-455G16.1 RP11-484L7.2 RP11-526A4.1
RP11-536C10.3 RP11-574M7.1 RP11-638I8.1 RP11-723O4.6 RP11-748H22.1 RP11-749H20.3 RP11-794P6.2 RP11-927P21.9 RP1L1 RP3-454G6.2 RP3-468K18.7 RPAP2 RPL21P44 SAXO1 SH2D4A SHC4 SHISA9 SIN3A SLC35G1 SLC38A8 SLC5A11 SLC6A5 SLC9A3P3 SLFN12L SOHLH2
SPATA6L SPDYC SPTLC3 SRD5A1 STK33 SULT1B1 SUPT20HL2 SVOPL SZT2 TATDN2P3 TCAF2 TCL1A TDRD1 TECTA TENT4A TET3 TEX9 TIGD1 TMC2 TMC3 TMEM182 TMEM212 TMEM252 TOGARAM2 TOPAZ1
TPH2 TPRXL TRAPPC3L TRAV2 TRBV7-5 TRBV7-7 TRIM77 TRPC7 TTC34 TTC7B TUBB7P TUBB8 TUBB8B TUBB8P10 TUBB8P11 TUBB8P6 TUBB8P8 TUBB8P9 TUBBP5 TULP1 UBE2Q2 UNC13C UNKL USP2 UTS2B
WDPCP WDR45BP1 WEE2 WTIP XXBAC-BCX360G3.2 XXBAC-BPG541D20.6 XXBAC-BPG554J19.2 YBX1P4 ZAR1 ZAR1L ZC2HC1B ZC3H11D ZNF215 ZNF37A ZNF445 ZNF471 ZNF670-ZNF695 ZNF840P ZNF876P ZP1 ZP2 ZP3 ZP4 ZSCAN31
